# ICD10:N39

Organism: Homo sapiens
Source: DISEASES (Jensen lab), knowledge channel; confidence from 1 to 5

Genes annotated directly (2):
- SAA2 (serum amyloid A2): confidence 4, AmyCo
- SAA1 (serum amyloid A1): confidence 4, AmyCo

Genes annotated directly: confidence 5, MedlinePlus | confidence 4, UniProtKB-KW (23):
- KCNJ1 (potassium inwardly rectifying channel subfamily J member 1)
- WDR19 (WD repeat domain 19)
- CLCNKA (chloride voltage-gated channel Ka)
- GLIS2 (GLIS family zinc finger 2)
- CEP164 (centrosomal protein 164)
- SLC7A9 (solute carrier family 7 member 9)
- TMEM67 (transmembrane protein 67)
- AVPR2 (arginine vasopressin receptor 2)
- AVP (arginine vasopressin)
- NEK8 (NIMA related kinase 8)
- INVS (inversin)
- ANKS6 (ankyrin repeat and sterile alpha motif domain containing 6)
- NPHP4 (nephrocystin 4)
- NPHP3 (nephrocystin 3)
- CEP83 (centrosomal protein 83)
- SLC12A1 (solute carrier family 12 member 1)
- TTC21B (tetratricopeptide repeat domain 21B)
- AQP2 (aquaporin 2)
- ZNF423 (zinc finger protein 423)
- SLC3A1 (solute carrier family 3 member 1)
- NPHP1 (nephrocystin 1)
- CLCNKB (chloride voltage-gated channel Kb)
- BSND (barttin CLCNK type accessory subunit beta)

Genes annotated directly: confidence 5, MedlinePlus (77):
AMER1, ARID1A, ATM, BMP4, CASR, CCNE1, CDKN1A, CDKN2A, CLCN5, CLDN14, CREBBP, CTNNB1, CYP27B1, DGCR8, DROSHA, DSTYK, ELF3, EP300, ERBB2, EYA1, FAT1, FGF23, FGFR3, FRAS1, FREM1,
FREM2, GREB1L, GRIP1, H19, HLA-DPB1, HNF1B, HRAS, IGF2, IL1RN, KDM6A, KL, KMT2A, KMT2B, KMT2C, KMT2D, LAMB2, MDM2, NPHS1, NPHS2, OCRL, ORAI1, PAX2, PIGA, PIGT, PIK3CA,
PKD1, PKD2, PKHD1, PLCE1, POU6F2, PTEN, RAC1, RAF1, RB1, REST, RHOB, SALL1, SCNN1B, SCNN1G, SIX1, SIX2, SIX5, SLC12A3, SLC26A1, SOX17, SPP1, SPTAN1, STAG2, TBX18, TP53,
WNT4, WT1

Genes annotated directly: confidence 4, UniProtKB-KW (22):
SDCCAG8, C1GALT1C1, SLC41A1, C3, CFHR5, DCDC2, XPNPEP3, UMOD, IFT54, CFH, CFB, CFHR3, DGKE, CFI, CFHR1, IQCB1, CEP290, WFS1, MAGED2, CD46, MAPKBP1, THBD
